Set: abnormal circulating aldosterone level
Species: Mus musculus (genes given as human orthologs)
Database: Harmonizome dataset MPO Gene-Phenotype Associations
Description: anomaly in the blood concentration of the hormone that is secreted by the adrenal cortex and regulates sodium conservation and potassium secretion in the distal renal tubule (Mammalian Phenotype Ontology, MP_0005346)
Link: http://www.informatics.jax.org/searches/Phat.cgi?id=MP:0005346
Set type: phenotype
Association: gene-phenotype associations from phenotyping studies of knockout mice
Measurement: association by various assays depending on phenotype

Genes (31):
- AGT (angiotensinogen)
- REN (renin)
- DKK3 (dickkopf Wnt signaling pathway inhibitor 3)
- VAV2 (vav guanine nucleotide exchange factor 2)
- SLC9A3 (solute carrier family 9 member A3)
- TGFB1 (transforming growth factor beta 1)
- SLC4A4 (solute carrier family 4 member 4)
- CYP11B1 (cytochrome P450 family 11 subfamily B member 1)
- KCNK3 (potassium two pore domain channel subfamily K member 3)
- VAV3 (vav guanine nucleotide exchange factor 3)
- STK39 (serine/threonine kinase 39)
- NR3C2 (nuclear receptor subfamily 3 group C member 2)
- SLC26A3 (solute carrier family 26 member 3)
- LOC102723475 (potassium voltage-gated channel subfamily E regulatory subunit 1B)
- NPR1 (natriuretic peptide receptor 1)
- WNK4 (WNK lysine deficient protein kinase 4)
- PCMT1 (protein-L-isoaspartate (D-aspartate) O-methyltransferase)
- SLC5A2 (solute carrier family 5 member 2)
- NEDD4L (NEDD4 like E3 ubiquitin protein ligase)
- CLDN7 (claudin 7)
- HSD11B2 (hydroxysteroid 11-beta dehydrogenase 2)
- STAR (steroidogenic acute regulatory protein)
- MC2R (melanocortin 2 receptor)
- SGK1 (serum/glucocorticoid regulated kinase 1)
- CYP11A1 (cytochrome P450 family 11 subfamily A member 1)
- KCNE3 (potassium voltage-gated channel subfamily E regulatory subunit 3)
- NR3C1 (nuclear receptor subfamily 3 group C member 1)
- SLC4A5 (solute carrier family 4 member 5)
- SCNN1B (sodium channel epithelial 1 subunit beta)
- BSND (barttin CLCNK type accessory subunit beta)
- POMC (proopiomelanocortin)
